# ZNF281 (zinc finger protein 281)

Organism: Homo sapiens
Source: ChEA3 tissue library, brain
Content: genes co-expressed with the factor in samples of this tissue

Co-expressed genes (300):
EIF4E, SET, G3BP1, PHIP, CCNG1, TMEM33, REST, ZNF286A, PRPF40A, NHLRC2, THUMPD1, RO60, PAN3, PAFAH1B2, THRAP3, CSNK1A1, HDAC2, SRP9, STMN1, BZW1, ECT2, RBM15, CBX5, SBNO1, MRPL50,
PSMA2, ZNF451, SSBP2, CH17-333M13.1, PRG3, BAG4, RRM1, SNX18P27, CEACAMP9, MAPK1IP1L, SSR1, CHD1, MOB1A, PSMA4, SINHCAF, GPBP1, SKIDA1, CKAP2, TRA2A, ZNF518B, STRN3, ARF6, THOC2, MTF2, EFNA5,
TMEM41B, TOR1AIP2, WTAP, LCLAT1, NR6A1, LCOR, MRPL42, ARL5B, ZFP42, TP53INP1, EIF3E, ARID2, LDHB, RBPJ, TET1, PPP6R3, WDR75, TGFBR1, CXADR, XRCC5, ASPM, RDX, AQR, BCAT1, TMPO,
RP11-56P9.6, MTPAP, GNAI3, MMADHC, APELA, PPP1CB, TMED5, H3-3B, NUP107, RBM39, KLHL28, LBR, NDC80, NCAPG, SAR1A, ZIC2, CPSF2, TBL1XR1, NOC3L, SALL4, PTBP2, CCNT1, CKS2, EYA3, ZNF292,
PAPOLA, KIF20B, RP11-300I6.5, SCYL2, C18orf54, RESF1, DDX18, HTRA4, ZNF207, RP11-561N12.6, PSMA6, ITGB3BP, GDI2, SEC22B, RP11-572P18.1, PPP2R5E, BNIP2, NFIB, DUSP6, WEE1, UBE2G1, CHP1, QSER1, LCORL, ESD,
SMG1P4, DCUN1D4, LARP4, PSPHP1, GREB1L, SRSF6, PRTG, TMTC3, ZNF644, KDM5B, SLX4IP, BARD1, ZBED5, SUPT16H, DDX5, ZNF22, DCP2, CHD7, MIB1, HSP90AB1, RARS2, SMC4, MMS22L, EXTL2, CREB1,
PSMC6, C1orf56, EIF4EP2, FIGN, FASTKD1, ARF4, UBA6, BRD3, NFIA, SMC3, ARID4A, ZNF43, VRK1, SHISA2, NUSAP1, WDR36, LARP7, DCUN1D1, SRSF10, WAPL, PRKDC, FNBP1L, ANP32E, ANKRD50, BNIP3L,
PARD6B, FDFT1, TMSB15A, RREB1, GSG1, CTC-359D24.3, RP11-124L9.2, ZNF284, CCAR1, C6orf62, PDCD4, SMC2, ZNF146, ZMYM1, DEPDC1, RLF, KIF23, G2E3, KIF18A, BAZ1A, RPS3A, TOB1, VRTN, USP44, TTK,
BMPR1A, NUP43, ADNP, RSL24D1, HYCC1, SLC22A16, SLC16A1, TMEM209, NUDT19, SYNE2, NFYB, VEZF1, CCDC77, MORF4L1, PAICS, ETNK1, RPL7, DDIAS, TPH2, FGD4, CEP152, OTX2, ADAM10, TMEM123, AP3M1,
BTF3L4, ALG10B, PDS5B, HMGA2, ZNF286B, NHSL1, RAP2C, WSB1, SRSF3, GALNT7, RNF138, UGCG, CAPZA1, RFX3, SERINC5, TOP2A, ADGRG3, DFFA, CCNB2, INTS6, ATRX, CEP350, UBA3, SFRP1, PCMTD1,
FZD3, ZNF124, PARP2, ZWILCH, PIAS1, TNRC6B, CAPZA2, POLR2B, WDHD1, ASXL3, CNOT2, HSPD1, HMMR, ZNF121, ORC4, TCF12, PPIP5K2, MSH6, KMT2E, DDX52, PLPP5, RP11-1415C14.4, IDH1, ANKRD10, TMEM170A,
PSMB5, AGPS, RP11-157K17.5, CENPE, BCLAF1, TCF4, SERPINC1, AEBP2, DNA2, DHX36, TPR, PHLDA1, YTHDF2, ZFHX4, RSPRY1, FUBP1, PRDM14, REDIC1, RAD51AP1, CALU, LSM12, CTPS2, SLC30A7, SF3B1, GUSBP2
